Organism: Homo sapiens
Source: miEAA, NPInter precursor

microRNAs (1):
hsa-mir-6807

microRNA set: CTD-3222D19.5
